# BL2152 (NEK7)

Organism: Homo sapiens
Source: Harmonizome dataset NURSA Protein Complexes
Set type: protein complex
Association: protein-protein complex associations by identification of protein in complex recovered using IP-MS
Measurement: protein complex by immuno-precipitation followed by mass spectrometry

Genes (66):
- FHL3 (four and a half LIM domains 3)
- ACTG2 (actin gamma 2, smooth muscle)
- APC2 (APC regulator of Wnt signaling pathway 2)
- TUBA3E (tubulin alpha 3e)
- ACTG1 (actin gamma 1)
- HSPA5 (heat shock protein family A (Hsp70) member 5)
- TUBB6 (tubulin beta 6 class V)
- APOA1 (apolipoprotein A1)
- TUBA1C (tubulin alpha 1c)
- MYL12A (myosin light chain 12A)
- CIMAP1B (ciliary microtubule associated protein 1B)
- EEF1A2 (eukaryotic translation elongation factor 1 alpha 2)
- RPS14 (ribosomal protein S14)
- PFN1 (profilin 1)
- NUCLEOLIN (nucleolin multifunctional protein)
- HSPB1 (heat shock protein family B (small) member 1)
- FKBP15 (FKBP prolyl isomerase family member 15)
- CFB (complement factor B)
- MTOR (mechanistic target of rapamycin kinase)
- LGALS7B (galectin 7B)
- CPD (carboxypeptidase D)
- TTR (transthyretin)
- APOC3 (apolipoprotein C3)
- DCD (dermcidin)
- SRGAP2 (SLIT-ROBO Rho GTPase activating protein 2)
- EEF1A1 (eukaryotic translation elongation factor 1 alpha 1)
- HSPA1B (heat shock protein family A (Hsp70) member 1B)
- CCS (copper chaperone for superoxide dismutase)
- RPS3 (ribosomal protein S3)
- HNRNPR (heterogeneous nuclear ribonucleoprotein R)
- RPL11 (ribosomal protein L11)
- HNRNPU (heterogeneous nuclear ribonucleoprotein U)
- TUBA4A (tubulin alpha 4a)
- SERPINB3 (serpin family B member 3)
- C3 (complement C3)
- PRDX1 (peroxiredoxin 1)
- ANKS3 (ankyrin repeat and sterile alpha motif domain containing 3)
- NEK7 (NIMA related kinase 7)
- ACTBL2 (actin beta like 2)
- HSPA8 (heat shock protein family A (Hsp70) member 8)
- HSP90AB1 (heat shock protein 90 alpha family class B member 1)
- HSPA2 (heat shock protein family A (Hsp70) member 2)
- TUBB2A (tubulin beta 2A class IIa)
- DARS1 (aspartyl-tRNA synthetase 1)
- VIM (vimentin)
- MYH9 (myosin heavy chain 9)
- TUBB4B (tubulin beta 4B class IVb)
- POLD1 (DNA polymerase delta 1, catalytic subunit)
- TUBB (tubulin beta class I)
- ANKS6 (ankyrin repeat and sterile alpha motif domain containing 6)
- TENM1 (teneurin transmembrane protein 1)
- NEK9 (NIMA related kinase 9)
- PCCA (propionyl-CoA carboxylase subunit alpha)
- KARS1 (lysyl-tRNA synthetase 1)
- HSPA6 (heat shock protein family A (Hsp70) member 6)
- ATE1 (arginyltransferase 1)
- TRIM39 (tripartite motif containing 39)
- UBA52 (ubiquitin A-52 residue ribosomal protein fusion product 1)
- DNAH11 (dynein axonemal heavy chain 11)
- FLNB (filamin B)
- SERPINB4 (serpin family B member 4)
- EPRS1 (glutamyl-prolyl-tRNA synthetase 1)
- MAPKAP1 (MAPK associated protein 1)
- MYH14 (myosin heavy chain 14)
- FGA (fibrinogen alpha chain)
- MYH11 (myosin heavy chain 11)
